GO term: nicotinate transport
Species: Gallus gallus
Database: Gene Ontology annotations
Description: The directed movement of a nicotinateacetate into, out of or within a cell, or between cells, by means of some agent such as a transporter or pore.
Identifier: GO:2001142
Parent terms: is a monocarboxylic acid transport; is a nitrogen compound transport
Aspect: biological process
Evidence codes: IEA electronic annotation

Genes annotated directly (1):
- SLC5A8 (solute carrier family 5 member 8): involved in, IEA
